GO term: cholesterol-protein transferase activity
Species: Xenopus laevis
Database: Gene Ontology annotations
Description: Catalysis of the reaction: cholesterol + glycyl-L-cysteinyl-[protein] + H+ = [protein]-C-terminal glycyl cholesterol ester + N-terminal L-cysteinyl-[protein].
Identifier: GO:0140853
Parent terms: is a transferase activity; is a catalytic activity, acting on a protein
Aspect: molecular function
Evidence codes: ISS sequence or structural similarity

Genes annotated directly: enables, ISS (4):
- dhh.L (desert hedgehog L homeolog)
- dhh.S (desert hedgehog S homeolog)
- ihh.S (indian hedgehog S homeolog)
- shh.L (sonic hedgehog L homeolog)
